Organism: Homo sapiens
Source: Enrichr library Jensen TISSUES (part 1 of 2)
Set type: genes or proteins expressed in a tissue or cell type
Resource: http://tissues.jensenlab.org/

Genes (4837):
PPP6C, TM2D2, CKMT1B, LAS1L, PRDM11, TJP1, PSMD7, H1-0, SEPTIN10, UBE2E1, WDR54, SUPT5H, FBRS, AGRN, CREG1, APOO, AKR1A1, IGF2BP2, RIGI, RAB6A, DPP8, RBM5, PSMC1, RBBP7, IGFBP4,
CD63, CAPG, PEX2, MISP, STAT1, VDAC3, ARHGEF2, TGFB1, ABTB1, DUSP6, RPAIN, PPA2, PQBP1, WBP1L, SRSF5, MTHFD2, LILRA4, AMN, EI24, PLPP7, ABITRAM, BHLHE40, DDR1, RHOT1, SNRPA1,
SUCLG1, SURF1, TANC1, SLC25A22, SYT13, RPL18, ABCF1, TPBG, UBE2D2, SMYD2, RPL30, SETD2, GLUD2, ARHGAP22, TFDP1, PRR7, SQLE, ITIH2, QDPR, GLP1R, CFAP58, RTKN, ABHD14B, TRUB1, NYAP2,
NAT16, SHARPIN, CNGB3, TLK2, EIF3K, KIF1B, SERHL2, PSMD13, MTCP1, PALM2AKAP2, CCDC125, NDUFA9, SSBP1, CETN2, ORAI3, EDIL3, SAMD9, SLC25A1, SERINC5, CEP19, GPR27, NET1, LCN2, UBE4A, SF3B2,
DLST, RER1, SART1, MPP1, IER5, GTF2A2, BEX4, ARSG, ZNF300, FURIN, COPB2, TOR1A, TSR3, NAA50, STK39, DEK, MPV17L2, NR3C1, PTPN18, RPL22, PRAM1, BTN3A1, TMEM25, RNASE1, RPLP1,
XPOT, AKAP11, SF3A1, DDRGK1, COX14, TFF1, PPP1R14C, TWF1, LRRC40, ATP13A2, PARP10, NUTF2, ALDH2, SNX17, GSS, ST3GAL5, PPP2CA, SPATA18, SPIN1, CCDC186, RAB5C, CISD1, TMSB4Y, C11ORF48, PKM,
HSPBP1, IBTK, ATXN10, CAPN2, PFN1, DGKA, E7EQL1, CYSTM1, MTCH2, RBM12, PFDN5, CEP170, TMEM176A, PTS, RPS3A, PRC1, PLSCR3, LSM4, NUF2, IL1RN, ABCE1, PDLIM1, FEZ1, PNMA1, PHACTR1,
RIMBP2, NDUFA11, ARL6IP5, CPN2, OTUD6B, WSB1, UTP23, H2AC21, TM9SF3, MAFF, TAFA4, TNKS2, ST8SIA6, PRPF6, OXSR1, RBM34, PDLIM4, ANXA8L1, B4GALT4, LYSMD1, FRA10AC1, RHOC, CHMP3, TIMP3, LAMP2,
DGCR2, U2AF1, SRFBP1, FCGRT, MOAP1, ARL6IP1, ASAP3, CMTM6, DDX1, TTC3, FUT8, PPT1, MICOS13, RARS2, SCLT1, CDT1, TRIM7, DDX56, THBS1, PSMB2, TFEB, ACOT13, SREBF2, NRSN2, SPCS2,
COX5B, ACACA, EMC7, G6PC3, TRIM13, SLC7A8, VIM, TEDC1, DCTN2, DDX41, THAP4, TTYH2, CDHR3, PRICKLE1, EXT2, CHRDL1, ZYX, DNAJB9, SDC1, DHRS7, RPS9, GKAP1, CCNI, TIRAP, GMPPA,
SNN, TENT4A, ATP13A3, POP5, DKC1, SAFB, SLC44A3, PRKG1, EGR1, GOT2, FZD6, ZUP1, MAP10, CLNS1A, TEX35, IFNK, JUN, MKNK1, SERF1A, PAFAH1B1, TXNL4A, ZMYND8, GJB5, SGK1, NGRN,
KIAA1191, GFPT1, IFI16, ABHD1, DDIT3, HNRNPU, CTSD, CRIM1, SIRT2, CYRIB, LAMC2, POLR2G, MCAM, RTCA, UBE2B, SNRPD3, CELF3, METTL5, KIF5B, TPD52L2, TNFRSF10B, DDX53, FAM162B, POMZP3, SNAPIN,
TYMS, DYNLT2, CSDE1, RAB2A, PSMB4, SFN, RBM23, NEDD1, PAPSS1, MKRN2, TXNDC11, ARFGEF3, KIF27, TPM2, EAF1, XPO6, AGPAT3, GPX2, SNX6, MRPL53, GTF3C1, PRKACA, ZFR, ELOVL1, MARCHF4,
DNAH17, DDX47, HSPA8, YIPF6, AMD1, GPRC5A, CAPZA1, RNPS1, ETF1, ACADVL, LAD1, CBX2, COTL1, RTTN, LMOD3, NCK1, PTGS2, DNAJC9, TAF11, TMA7, CYTH2, U2SURP, DUSP26, CAPZB, RXRA,
BNC1, PALLD, ATRAID, RAB1A, TALDO1, CSNK2A1, CMC2, RHOA, MARVELD3, RPS15A, SQOR, PGAM1, WIPI1, LRRC47, F11R, TIMM22, WTAP, APOBEC3G, SLC16A1, C1D, ZC3H14, RRAGA, NISCH, RPP30, EIF5,
ARHGAP10, EIF4G1, BCAS2, SOD1, MTIF3, CNOT9, EXOC3, UBN1, ACTL6A, CIAO2A, MRPS14, COMMD2, PRDX6, SLC39A1, GLO1, SMARCD1, MAPK1, DUSP22, FHIT, H2AC25, ASS1, SLC20A1, MFAP2, IRF2BP1, ARL13A,
MGAT1, EAPP, RIDA, KYAT3, SYNPO, SSU72, CTNND1, CLK3, SPRYD3, GLB1, KLHDC2, SLC25A6, TMEM130, ABCD3, ADM, NR2C2, CREB3L3, ANKRD13C, MTSS2, ECSIT, TMEM248, MAP4, ATP6V1H, SHISA4, MEX3C,
CNTN4, CNN3, ATP6AP1, FXR2, WDR13, RSL24D1, LHFPL6, RAB32, LZIC, EEF2, PPP1R3C, COASY, BEX3, GABRR2, CSNK2B, IER2, NINL, TBC1D22B, NKAP, DDA1, SRP68, ZNF385B, CKS2, GPSM2, WDR1,
PHF6, PERP, MPZL2, PKIG, LSM5, DMKN, NOP2, ZNF181, HPRT1, PPIC, ESCO2, OFD1, C1orf116, ITGB4, VGF, LEMD2, MSMO1, CYCS, NBR1, HCLS1, FEM1C, CCDC174, EIF3D, NAA60, ANXA5,
KIFC3, NUTM2F, MAOA, ANKRD16, FASN, GTPBP4, DMRT2, PPP1CC, PTGFRN, MMGT1, PGRMC2, FTSJ1, PDSS1, PTPN6, PDHX, DDB2, NAT10, BCS1L, PRKACB, XAGE2, FBXW11, ATP5MC2, ADH4, RPS10, TNFRSF12A,
BRD7, SPCS1, DEF8, CYB5B, FBXL5, POLG, SLC38A10, UBE2E2, COL24A1, AIG1, CCN1, GNB1, PITPNA, ANXA4, VAMP7, EEF1B2, RABGGTB, FXR1, VPS37C, WDR77, PADI1, ADGRG1, MAPK9, FAF2, LSM6,
RARS1, HAT1, EIF3G, KDM2A, LAMC1, PRXL2B, RCN1, DTNBP1, UBAP2, SDF4, ITFG1, PPA1, RBP1, TATDN1, CD81, SS18L2, VCL, PCLAF, ITGA9, GAS2, CTBP1, TIMM21, AP3D1, MRPS11, HACD2,
ATP1B3, ZFYVE16, MFN2, YAP1, ATOH8, RBMXL3, RAP2B, ARL6IP4, EXOC4, SRM, C14orf39, ESYT1, CIMIP2C, CBR1, RPA3, ACBD6, ZNF146, ZBED10P, TMEM18, PPP4R3B, GRM4, WNK2, MAPKAP1, CHLSN, CLINT1,
DDHD1, ARPC1A, TAGLN, RETREG3, PACS1, CAVIN3, TRAK1, HK1, SH2B3, ACTR1A, CREB3L2, SNTA1, RAD21, MUC3A, ISG15, SNRNP25, ATP11B, FOLR3, RBM17, KRT16, WASHC2A, CTSH, G3BP2, SLBP, CDC25B,
ANXA11, MAP1LC3B2, ZNF670, BECN1, CDV3, FOXO1, AGPAT5, CTSC, NOL9, KPNB1, PABPC4, USP22, UTP6, SELENOT, NIPSNAP2, SNW1, NME1-NME2, MAK16, PSMD10, FHL2, FAM229B, KLHDC3, WDR41, RPP40, RCAN1,
CCDC92, TMEM263, ME1, GGNBP2, BRMS1, COL4A1, ALDH7A1, PGF, MICU2, STX19, TTC19, PHLDA1, CFAP45, CMAS, PRELID1, TANK, GOLGA4, TRIAP1, ROCK1, KCNH3, RPS4X, COPS7A, SEC11C, URM1, ARCN1,
EIF4B, DDX54, CMTM7, RAD23A, SELENOF, DECR1, SNRNP70, TMEM117, NECAB1, B4GALT5, CHD8, STAB2, APP, ACLY, HSP90AA1, UQCR11, PDCD4, NPM1, RAB14, PLD2, ERH, FSTL3, RPL4, GIPC1, WNK4,
CFAP410, POLR3E, MACROH2A1, SLC1A4, SMIM29, SNHG32, ARL3, FAU, S100P, ANKAR, APOL1, LRRK2, TM2D3, KGD4, ZNF786, ASPH, GLUL, MRPL47, TMEM254, ZNF212, EIF3A, TUBG1, LAP3, ADSS2, FOLR2,
CRACDL, RIPOR3, ACTA2, MFRP, AAMP, RREB1, GIT1, ARMCX6, GIMAP7, CLTB, AREG, CRIP1, COX7A2L, MORC2, ABHD17A, PFDN4, SLC38A2, LRR1, MRPS7, ZNF462, SLC50A1, PPT2, NOL11, ANXA1, EXOSC3,
PELI1, ARMC1, TET3, BANF1, RPS6KA1, TEX10, PPCS, LMTK3, CLTC, MICAL2, ACSBG1, SUCLA2, LZTR1, C19orf53, SERPINH1, FAM153B, ID1, CALCOCO2, COX7C, ERAP1, RAB11FIP5, FKBP2, DDX42, CBX3, NHP2,
UNC13A, EIF1B, COQ5, PIK3CB, AGPAT1, SPMIP4, ADAR, EXOSC9, GSTO1, MIMS2, RGS20, CIRBP, GCLM, ABI1, SEPTIN11, SCP2, ADO, H1-10, MRPL48, ZNF581, FAM120A, RABAC1, CENPK, CCDC85A, KIF23,
DAW1, TOLLIP, DELE1, PNKD, JUP, CXADR, UQCRQ, NADK2, RBM8A, PACSIN2, LIMS4, INPP1, PITHD1, AZGP1, OGA, PARP8, TRIM28, LMAN2, UBL5, RPS20, SEC23B, ZBTB11, ACOT8, COL27A1, MNAT1,
MARCHF5, FUT3, TMBIM6, SLIRP, FAM20B, TMEM106B, MTHFS, RHCE, BAG3, MRPL58, PFKFB3, EIF5B, IFT57, CCER1, CYB5R1, FANCF, HYOU1, UFD1, SEC16B, TPT1, POFUT3, LARP1B, GAB4, JOSD1, STAM,
NXF1, INPP5A, SRR, FAM8A1, UBE2L3, DPY19L4, CXCL1, GAB3, TFAP4, BBLN, CYP2A13, NDUFB5, SCAF1, PSMC6, BLCAP, C5orf22, CSRNP1, MT4, STX10, LAMA1, IFNGR1, HADHB, IGF2R, IFT52, PLEKHA1,
AKAP12, GRINA, CALM3, SUCO, RIPK4, SMAD2, CCS, BTAF1, HMBS, TRAPPC4, DUSP11, TERF2IP, PTHLH, STEEP1, KDELR2, TRIP12, HDGFL3, MLH1, LSM2, FAT1, DUSP14, GNPAT, RPL36, PRRC2C, CAND1,
RAF1, GAR1, COMT, ANKRD42, CAMK2N2, KLHL5, ST13, NDUFB9, DUS2, MMP1, OXA1L, DCDC2, SLC4A1AP, ZNF546, EFCAB13, RPS25, SEC24C, LIPG, SLC25A46, SLC40A1, OR52K1, G3BP1, FAM3D, PSMB3, NDUFV1,
SLC25A47, SUPV3L1, SUDS3, RNPEPL1, IRS1, GNPTG, TCEA1, BMI1, MGAT4B, CIC, COX6B1, RTRAF, NAMPTP1, ACBD3, SNRPD2, SON, SOX4, SH3KBP1, CTSL, PDLIM5, RAB1B, TIAL1, ZNF641, LDB2, PPP1R12A,
GJB3, PAICS, UBE2O, RSU1, TMEM196, ARL5A, PHF10, SMARCE1, TWIST1, USP48, PLD5, NUDT2, TCTN3, CBLC, UBA6, KRT6B, FASTK, TMEM59L, CMPK2, ARHGAP21, TMTC1, ANKRD20A1, TSSK3, CENPBD1P, TRAPPC2L,
SRSF11, PRICKLE4, EPHX1, ENY2, DACH1, LYSMD4, CPD, SFT2D1, KMT2E, OSBP, CYSLTR2, UNC80, PNPT1, HMGCR, CAB39, SCOC, ESRRA, ZNF395, EIF1, DCLK3, NEU1, NAA20, FAM81B, RAPGEF3, TRIP6,
DRG2, ITGB5, STRA13, IGSF3, KTN1, PSMB6, CRAT, MAST2, UBA1, NOTCH4, AVEN, MRM2, FAM53C, PSMD6, TSG101, RPL10, SERPINB7, FAM171A1, MAP2K4, RNF7, AC115618, PHYHIP, UQCRC2, MOSPD3, NAMPT,
TNKS, APC2, AASDHPPT, BLOC1S6, TMSB4X, CASP3, ANKRD17, FDPS, TGIF1, NDUFB7, COG1, POLR3K, CLPP, KARS1, TXNL1, POM121C, NPC2, COPB1, YBX3, ANAPC1, MTSS1, RABEPK, IPO9, ALG5, CCDC28A,
DYNC2LI1, RNF187, SLAMF7, TPD52, LIN54, ZNF706, MCM3, EOMES, OTUD4, RPL35, TBK1, UBE3C, MYL6B, RPS6, CFAP43, ELP3, MFGE8, GFUS, HMX3, CEACAM19, RSF1, MAN2A2, NSF, PPP2R1A, PON2,
GNG5, SH3GL1, PSMD14, ATAT1, PSME3, SH3BP5, DENND2B, AKAP8L, ATP5PO, RNASEK-C17orf49, HNRNPK, SEMA3F, RBBP4, HTATSF1, RANBP9, DNAJA3, MBTPS1, KIAA0930, ZBTB44, GSTO2, ERGIC2, EXOSC4, SIPA1L2, SATL1, CSRP1,
SMARCA5, DHX32, REPIN1, DUOX2, RBM28, MROH2B, C1GALT1C1, SCFD1, NTAN1, VPS51, MIB1, MOB4, PTPN3, VPS72, DYNLT3, NT5C1B, ZNF148, PITRM1, TTC1, RBBP8, NFE2L1, PLCD3, PARVA, HEBP1, CDC50B,
CZIB, ANP32E, CCNP, SEL1L3, GSTA4, SCGB1C1, SLC39A11, EIF4EBP1, COPG1, DNAJC25, RBMS1, ZNF230, STOML2, PTRH2, DCPH1, IL1A, EIF2AK4, ZNF547, TACC1, TCEAL9, VPS39, UQCRH, TPD52L1, MTPN, NOP56,
MRPL42, GTF3C2, HP1BP3, GNL3, PER1, SH2D3A, RAC2, HNRNPH1, ZDBF2, AHCTF1, PLP2, EIF4G2, PGM2, PMPCB, ATOSA, HMGN4, TOR3A, CUTA, PTEN, AFG3L2, EPHA2, NDUFS5, FH, REG3G, ITGAE,
TMSB10, CARS1, ENC1, PRSS23, ATG12, ARF5, PRELID3B, EMC2, STARD3NL, BICD2, PXDC1, APLP2, NUP205, GET1, TMUB1, AP2M1, DOCK3, G6PD, UBE2M, CHMP4B, FASTKD1, ITGB3BP, HSP90AB1, NFKBIZ, DLG1,
ICAM1, GNG12, AIMP1, FMOD, NDUFA8, AEBP2, KMT5C, HNRNPH3, RIMS1, TNPO1, RPS8, DVL1, BLTP2, PHLDA2, EXOC1, TLN1, VKORC1, TNFAIP1, AFF4, PLGRKT, ZCRB1, SERPINE2, SERPINB5, HES1, NBEA,
P4HB, MED24, S100A10, SNX19, MBD4, NOL3, SPMIP5, PIWIL4, SLC8B1, GRK6, CDAN1, DYNC1LI2, RANBP6, EIF4A2, TLK1, MSN, HEBP2, PRICKLE2, PLXNA1, LIPE, H3-3B, MFSD2B, SUN1, DHCR7, CARHSP1,
SLC35E2B, MYBL2, CDC42BPA, RALY, MGAT2, IPO7, PSMD2, CYGB, UCK2, GALNT3, SNX27, MYO18B, NT5C3B, SPINT2, WNT3A, IMP4, PSMF1, RYK, NDUFA12, RPUSD3, ASXL2, CAMK2N1, SPRED1, FXYD3, BCL2L13,
ZMYM3, RNF128, CSNK1E, RCSD1, ZSCAN22, PRKAR1A, NDUFB10, ERI1, UGCG, ATG3, DNTTIP2, ISCA2, MED10, TBC1D2, AP2A1, NOB1, SIRT3, PEA15, CLDN1, PIK3IP1, SARS1, GLMP, SEH1L, PPP2R5E, RACK1,
PSMB5, RAC1, TTBK1, PEBP1, UHMK1, CCDC148, ALDH1A3, TMEM115, ZBTB9, LACTB, PRDM15, SLC25A11, GTF2H5, HMX1, WNT10B, ZNF236, NME7, GUSB, CLTA, ELAVL1, SORL1, YS003, MORF4L2, SELENOK, MPG,
SNX2, JCAD, CA14, EFTUD2, USP9X, ABCA13, UQCR10, SYF2, PIGV, BABAM1, HAX1, CTSB, STK3, NDUFB8, SERPINB2, PGAM4, TXN, RPL36A, DSG2, FSD1L, CEP128, LARP4, CARMIL2, SF3A3, ATG4D,
CEBPB, PDXDC1, RNF126, CARMIL3, RACGAP1, NUDT12, EGFR, PSD4, HDDC2, SP8, RAB23, HSPA1B, RUVBL1, AKIP1, EFHD2, IGFBP6, CAPN12, TIMM17B, SHOC2, ALDH18A1, MNMIP1, SEC61A1, MIDN, DKK3, HEXA,
LSAMP, UNC13C, MSRB2, EVPL, ZCCHC9, KLHL23, DOP1A, LIF, PRPSAP2, ZRANB1, EPAS1, LASP1, RSPH4A, CAPZA2, PXN, DAB1, RAB8A, GRAMD2B, APOD, CLUH, HSD17B4, SERP2, RCBTB1, CNDP2, MISO1,
NELFB, ESRP1, GCH1, SFXN3, GPS1, EXOSC7, CTDNEP1, TIMP2, MRPL41, SLC6A8, ARHGEF25, ZP3, HLA-F, UBB, BBX, PRKAG1, ADAMTS3, PDCL3, ELL2, HSPA5, TRAF4, RAD54L, NQO1, GMPPB, ACAT1,
TRAF3IP2, PGD, NRDC, SET, WDR83, ESPN, AP2B1, SPANXD, RPF2, CRTAC1, MRC2, ATP6V1D, R3HDM2, G0S2, PPP2R5B, CENPH, MRPS15, COMMD7, HEATR5A, DGKE, PAGE3, TECPR1, CFAP20, ZBED1, B4GALT1,
TMEM97, YBX1, CHFR, PRTFDC1, GABARAPL2, MAP2K5, NOL6, YRDC, SPAG17, CNOT8, GSTZ1, FLOT2, COPS5, MKRN1, ARGLU1, EPHB4, ITPRIP, EMP3, FAM184A, MEPCE, DEXI, DUSP3, DAP3, HDLBP, TBC1D4,
ZNF419, FARSA, PTRHD1, BAP1, GP1BB, HPCAL1, EFNB1, SELENOS, ITGA6, LIPA, MCM7, NECTIN2, MCFD2, ELOA, SH2B2, HLA-E, TMEM134, CDC37, ARPIN, PLTP, PINK1, BPHL, HNRNPC, LENG8, CDRT4,
SLC6A15, SLC66A2, MICU1, ATPAF1, MMP25, GJB2, AMZ2, C5orf24, SEMA4A, ARHGAP42, TMPRSS11A, PRMT3, S100A11, C1orf198, NPDC1, IMPDH1, HSBP1, GNS, HEMGN, SUCLG2, RBM47, TSPAN14, ETFB, ITGB1, MRPL14,
ADRA2C, MBOAT7, UFSP2, AGR3, AHR, ZNF816, OAZ2, HIKESHI, FUBP1, CLIC4, SLC35A2, UBL3, POLR3H, GUK1, SNRPA, ASL, PTOV1, STOM, TSKU, AFTPH, LRP1, OSBPL8, TRIM29, CCNDBP1, SPG11,
ADAM10, FBN2, PRMT9, EIF3B, KDM4A, PDCL2, TSPYL1, NUDT1, SERPINB1, ANGPTL4, RAB3IL1, KDM5C, GRPEL2, KLF4, PLOD3, FAM32A, VPS26A, SPAG9, NASP, DENND5A, MRPL28, DNASE1, NUBPL, TUB, N4BP2L2,
NFIB, PNP, PTPN11, PJA1, RIN2, LIPI, KDM3A, RNF6, ELOVL6, DECR2, SLC39A14, CAPNS1, LGALS7, TOR1AIP1, PROSER2, RNASEH1, TRMT11, SAMD10, SCNN1A, NOMO1, NACC1, SESN1, HIVEP2, GSDME, RBM26,
NDUFB11, TSPAN13, TSPAN5, ERGIC1, SPATA16, ANKRD30B, STAT3, S100A4, CDK1, ILF3, FKBP1B, CCND1, NGDN, CKMT1A, ECI2, SNAPC5, SLC31A2, GBP4, GFER, TOMM70, SNF8, FBXW9, NDE1, DPP7, ZDHHC5,
ISY1, ASNSD1, SERBP1, PPP1R7, CD99L2, ZPR1, POC1B, PAAF1, IFNGR2, SLC25A51, COQ9, ANXA6, ARRDC1-AS1, SPTLC1, GRB7, MUS81, POLB, BCR, LVRN, APMAP, ATRN, COL11A2, LRPAP1, ATP5MJ, CRK,
DRG1, EOLA1, ASCC3, LAMA5, NFAM1, PORCN, LGALS1, PCDH11X, PRPF3, ARFGAP1, OGT, RFXANK, MAEA, CCND2, TXNDC15, RSL1D1, S100A14, PTP4A1, FYRD1, RABL6, BNC2, RHD, WDR11, TECRL, CASD1,
SMS, DYNLRB1, YY1AP1, PYGL, DOCK7, LRRC7, NRK, SIGMAR1, NONO, RTF1, DST, KM-PA-2, SEMA3C, CD47, GFOD1, SLC2A4RG, SF1, RBM7, TBC1D8B, SLC25A13, UBE2K, NIPA2, EMC3, TMPRSS15, ITGA3,
OSBPL1A, MYH10, DNASE1L1, CLCA2, PRCC, PGLS, PRMT5, COPRS, RAB13, SYNCRIP, NUP37, ESYT2, HPS6, ZNF574, PSMA6, LDHA, YWHAH, HNRNPUL2, DEUP1, H2BW2, RIPOR1, BTBD6, RNF13, NUBP2, SRRD,
PAK4, PIK3R1, SLC35B1, HNRNPL, INSIG1, TMEM53, GMFB, SS18, PPP3CA, ANXA2, C22orf39, EDF1, MYL12B, ARRDC1, HDAC7, PNPLA4, HLA-DMB, WDR45B, TM7SF3, SYPL1, ADH5, MCCC1, STK40, RAB31, CCT4,
LBR, RSRC2, NECAB3, TES, IFITM1, BMP6, SPATA2L, NSRP1, PPP6R1, SCRT2, UBE2D3, PPME1, CNIH4, DSE, MMADHC, UBE2V1, CACYBP, VPS37B, TPRN, ADRM1, RWDD1, MAN2A1, SDR39U1, THY1, MRPL4,
DPP10, SNX5, HADHA, MRPS17, LRSAM1, ACAA1, CHPT1, GRSF1, SCRN3, HRAS, OCA2, ITM2B, BOK, SLC29A3, SLC16A3, UQCRFS1, LRRC8A, TMX1, ANAPC7, RAD9A, DHX16, DPY30, ATP5MF, TMED3, RAB6C,
OCIAD1, FBXO34, PSMA5, TPP1, GNL2, GYPC, CAPN7, DUSP1, HSPB1, CCDC73, TUFT1, ZNF331, CCNB2, PPP1R8, PPARD, TACC2, CCNB1, ATP6V1A, EBPL, CFAP36, FKBP8, UBE2E3, HMGB2, ASNS, PANK2,
PLAAT4, KLF6, CAGE1, EPM2AIP1, YWHAZ, RPL27A, TRAPPC3, RUSC2, GPAT4, ADAMTS18, PTK2, RMC1, ATP6AP2, MTX2, SRP14, GSK3A, CNP, AZIN1, METAP2, NCSTN, TMEM147, MRPL11, TNFAIP8, NBEAL1, LITAF,
CD302, PSMA4, CCNL1, CSNK1G2, YES1, ADNP, ATP5PF, PRPF40A, YTHDC1, GADD45A, PIEZO1, HMGN1, ZNF485, XPNPEP1, ADORA2B, IQSEC2, DAD1, PMAIP1, TRAPPC12, HNRNPD, SH3YL1, XRCC1, LTA4H, SRSF1, KIAA1143,
IKZF1, MBD1, JSRP1, S100A9, FBXW2, TSEN15, STIP1, PNPO, LRRC42, CFAP298, CALU, PLEKHO2, ARF1, SLC39A4, CTNNA1, PYM1, TMEM203, GOLT1B, BZW2, PPP2CB, CCT5, HAGHL, AKAP17A, BCL10, IFT43,
GSTM3, GEMIN5, SPTAN1, MPC2, IL1RAP, BNIP2, CELF1, SPAG7, GPR87, ZC3H15, SLC7A11, ARHGEF10L, DNAJC8, PPP2R5C, NNAT, SYCN, IL17RE, FKBP9, ADCY3, EIF2B1, NUDCD1, AXL, AGPAT2, PCBP1, GPX4,
SSRP1, CMC4, HNRNPF, SLTM, RPRD1A, CPNE1, PRRX2, NUCB1, HDGFL1, PRKDC, RANGRF, MYH7B, DCAF6, ZNF511, BTBD10, ATG101, RSPH1, TOP2A, GGACT, MBNL2, TRIM37, DUSP12, CCDC62, SMAP2, SQSTM1,
KCNH6, DCP2, YWHAE, RPL6, SERTAD1, CNST, ATP6V0C, DHX9, SERTAD2, IGFBP7, TNC, PDZD9, WDR12, MRPS5, NUDT3, APEX1, XPC, NGLY1, BRD2, MBD2, MRPL12, PPP1R11, CNOT7, GATD3, RSPH10B2,
GDI2, PDIA6, ZNG1F, IFT81, PDXK, RPN2, LHFPL2, METAP1, SSH3, SEPHS2, C12orf76, RNF135, RIOX2, CIZ1, PLIN3, CAPRIN2, CCDC120, MED21, TNRC6A, CSE1L, ATP5F1B, TGFA, REEP5, HGS, FKBP11,
VOPP1, APTX, PCM1, CDIPT, RPL24, ARFRP1, REEP4, GAPVD1, BSG, ACKR3, TGOLN2, ACO1, BNIP3, MAT2B, SRSF6, SEPTIN7, RMDN1, LAPTM4A, CASC3, SMPD4, PDCD10, MRPS27, TCEAL4, BTG1, MBD3,
NDUFA1, YLPM1, FSCB, MINPP1, DHRS1, TMEM40, MRPL24, ADD1, MED15, RPL18A, ATP5MC3, METTL26, KRT5, SLC30A8, RAB2B, RFK, AGR2, GBE1, ATG5, PARP4, FIBP, PDCD6IP, DDX27, SSR2, CA2,
CUL3, UBE2I, MRPS12, TMEM63B, FARSB, DDX55, HDAC3, NAA35, GTF2F2, LAMB1, EDEM2, PGK1, HNRNPAB, CYFIP1, FUS, TSPAN1, RPS6KA3, UGP2, EHF, NCOA4, CSF1, SDCBP, NDRG3, CHMP5, NT5C,
CBX1, PRDX3, ERCC5, MGST3, THOC7, CDC16, GPR153, FLOT1, GAK, RPS21, AKR1E2, KCNT2, STAU1, FAAP20, TMEM44, PSMC3, ALK, PNN, HSD17B12, VPS26B, DDHD2, FKBP3, GALNT2, EHD4, HSD11B1,
PSAP, SLC7A1, HS3ST2, B3GAT2, RHOD, AACS, RNF167, AGXT2, TIMM17A, HDAC1, GTSF1L, DOHH, HSF4, SLC49A4, SLC52A2, UBR1, ADPGK, TEPSIN, ZC3H4, SNAP23, PJA2, TSNAX, HMGA1, CIAO2B, NECAP2,
CRLF3, B3GNT5, COA4, TSC22D1, MED29, TUSC2, ZNF692, SRPK1, NPEPPS, PRORP, STT3A, TMEM126B, NMU, MSH5, NELFE, DDX24, RRBP1, TIPARP, SLC10A7, CSNK1A1, PUDP, SOX9, DDX39A, NDRG1, MYO9A,
ROMO1, TFE3, SERINC2, FBXO21, MYRF, TMEM109, ALCAM, ZNF385A, ANKRD10, CCN2, RBBP8NL, NAP1L4, UBE2Q1, SLC26A9, SRPRA, LAMA3, VAMP8, PYCARD, RRP1, CPOX, EFR3A, CBX5, NDUFA5, USP4, ATXN2L,
SRPK3, SEC14L1, CENPB, MRPL15, SGSM3, SNRPC, GGCT, IVNS1ABP, ELP1, ECPAS, PIGK, CUEDC2, RNF34, CFH, TTC14, CCDC71, FUBP3, RPL5, DNMBP, DNAAF5, PLXNB2, CAMTA1, RAB38, SERP1, ATG13,
SLC30A9, TRIM16, RHOB, F8A2, RGS10, DPYSL2, TDG, ANAPC15, ST6GAL1, RAB9A, MRPL22, WASHC4, CUL1, LYPLA1, SNRK, MAPKBP1, DPM1, NFU1, PYCR1, RECQL, ZMAT2, MKNK2, BET1, NFE2L2, PRR14,
KCTD5, LIPM, FBXO8, RPL28, RXYLT1, DYSF, NDUFS1, SRRM1, PTPN13, TMX2, HAGH, TIMP1, ARTN, COPS4, PFDN2, ELOB, TSEN34, NIF3L1, ERBIN, SCAMP3, LMNA, YY1, AWAT1, GLI3, PP2D1,
ATG9A, MAP4K4, SLC28A1, AIDA, NUP54, CLU, NDUFA2, JAG1, H1-8, HSPA4, RAB25, SLC38A11, FAM114A1, DDIT4, WASF1, LRRC4C, TMEM59, IARS1, NBL1, GINS2, PLPP1, OAT, TPGS2, ADAMTS15, TRAM1,
UCHL3, CCDC83, HSPA14, PAXBP1, DDX21, CAPRIN1, CFAP53, RPL21, GET3, CDK2AP1, CDK4, LRCH4, HMGN3, BAIAP2L1, SPA17, MPC1, KRT7, MUTYH, ARF3, IRF3, CCL20, LUC7L3, GNA15, SCAF11, C12orf57,
RNF139, TSPAN3, TRPV6, LAMTOR5, HRNR, EDRF1, ETV7, PHKA2, GDE1, TSPAN6, LRRFIP1, TNPO3, TRIM44, CCT3, PXDN, ATP5PD, SIRT6, UTP3, RCOR2, ZNF32, PLD3, KIAA0319L, SLC3A2, SAE1, PCNA,
INTS10, SAA1, FLRT2, TYW5, ARHGAP45, INPP5E, TMEM183A, ZNF594, HSPD1, ADAMTSL4, NPLOC4, EIF4E, WASHC3, RBM25, KCNG4, ACTR2, MAP1S, UBR3, STRAP, RETSAT, TMEM92, RPL32, MVP, EPCAM, GANAB,
COL17A1, P4HA1, NUMBL, SBNO1, SMC1A, POLR2A, PKP2, SNX7, DKK1, GOLGA5, ACY1, COX8A, PHGDH, ISCA1, ABRACL, PPP4R1, SPG7, EFCAB14, HNRNPM, DYDC2, EGR4, COX7A2, TRAPPC8, EREG, TAF7,
ORMDL2, SCAMP2, CCDC59, KDM4B, DFFA, CUX1, ETS2, TRIM51, KRT19, OR10G7, GOLPH3, ENOPH1, PLCD1, TIMMDC1, TGFBI, TIPE3, GTF2E2, TXNRD1, FBXO16, CDC14B, ARSK, PIM2, H2AZ1, UBA52, UMPS,
VPS16, ABLIM1, ATP8B4, DR1, MYO9B, DTX4, ANKRD24, FBXO7, RPLP0, SERF1B, DMGDH, CCDC51, MXRA7, SRL, KRAS, UHRF2, ZMYM6, SACK1A, USP33, CCT2, IGSF9, GANC, QSOX1, EGFL8, CEPT1,
TERT, PIP4K2C, TKT, NDUFS3, PPIG, PDGFA, BMAL2, SF3B5, UBE2Q2, TM9SF4, OGFR, NARS1, PSMA1, ZNRF4, RNPEP, PER2, RAD52, SNCA, EPHB3, TSN, CALD1, TMEM9B, PSENEN, NKIRAS2, CNOT2

Gene list: Bronchial_epithelial_cell
